PD091486
Homo sapiens, Probes & Drugs

Targets (4):
- CHRNB2 (cholinergic receptor nicotinic beta 2 subunit): cellular pActivity 6.5
- CHRNB4 (cholinergic receptor nicotinic beta 4 subunit): cellular pActivity 4.0
- CHRNA3 (cholinergic receptor nicotinic alpha 3 subunit): cellular pActivity 4.0
- CHRNA4 (cholinergic receptor nicotinic alpha 4 subunit): cellular pActivity 5.0
